thiamine diphosphate biosynthetic process
Drosophila melanogaster, Gene Ontology annotations

The chemical reactions and pathways resulting in the formation of thiamine diphosphate, a derivative of thiamine (vitamin B1) which acts as a coenzyme in a range of processes including the Krebs cycle.

Identifier: GO:0009229
Synonyms: thiamin diphosphate biosynthetic process; thiamin pyrophosphate biosynthesis; thiamin pyrophosphate biosynthetic process; thiamine diphosphate anabolism; thiamine diphosphate biosynthesis; thiamine diphosphate formation
Parent terms: is a thiamine diphosphate metabolic process; is a thiamine-containing compound biosynthetic process; is a organophosphate biosynthetic process
Aspect: biological process
Evidence codes: IBA biological aspect of ancestor; IEA electronic annotation

Genes annotated directly (1):
- CG14721 (uncharacterized protein): involved in, IEA; IBA
